# Motor retardation

Organism: Homo sapiens
Source: DisGeNET, curated associations
Class: Finding

Associated genes (9):
- ABAT (4-aminobutyrate aminotransferase): score 0.40; CTD; 1 papers
- MECP2 (methyl-CpG binding protein 2): score 0.40; CTD; 1 papers
- SYT14 (synaptotagmin 14): score 0.40; GENOMICS_ENGLAND; 1 papers
- CRH (corticotropin releasing hormone): score 0.30; CTD; 1 papers
- ERCC6 (ERCC excision repair 6, chromatin remodeling factor): score 0.30; CTD; 1 papers
- FOLR1 (folate receptor alpha): score 0.30; CTD; 1 papers
- RPS6KA3 (ribosomal protein S6 kinase A3): score 0.30; CTD; 1 papers
- VDAC1 (voltage dependent anion channel 1): score 0.30; CTD; 1 papers
- HACE1 (HECT domain and ankyrin repeat containing E3 ubiquitin protein ligase 1): score 0.30; GENOMICS_ENGLAND; 1 papers

UMLS: C0424230
